Disease: Streptococcal Infections
Species: Homo sapiens
Database: Rat Genome Database disease ontology annotations
Description: Infections with bacteria of the genus STREPTOCOCCUS.
Identifier: DOID:9006844
Synonyms: Streptococcal Infection
Parent terms: is a Gram-Positive Bacterial Infections
Child terms with annotated genes: Streptococcus pneumonia (16); rheumatic fever (26); Pneumococcal Infections (60)
Evidence codes: IEP expression pattern; ISO sequence orthology

Genes annotated directly (6):
- IL17A (interleukin 17A): ISO PMID:22384827
- LCN2 (lipocalin 2): ISO PMID:16153241
- CD86 (CD86 molecule): ISO PMID:16861672
- MX1 (MX dynamin like GTPase 1): IEP PMID:28077283
- TNF (tumor necrosis factor): ISO PMID:8302123
- TLR2 (toll like receptor 2): severity, ISO PMID:19179417

Further genes annotated to more specific terms (92):
- AICDA (activation induced cytidine deaminase)
- ATM (ATM serine/threonine kinase)
- LGALS9C (galectin 9C)
- CXCL1 (C-X-C motif chemokine ligand 1)
- CLEC4M (C-type lectin domain family 4 member M)
- CYSLTR2 (cysteinyl leukotriene receptor 2)
- HLA-DQA1 (major histocompatibility complex, class II, DQ alpha 1)
- IL15 (interleukin 15)
- IDO1 (indoleamine 2,3-dioxygenase 1)
- NCR1 (natural cytotoxicity triggering receptor 1)
- ITGB2 (integrin subunit beta 2)
- SELE (selectin E)
- LEF1 (lymphoid enhancer binding factor 1)
- STING1 (stimulator of interferon response cGAMP interactor 1)
- FCN3 (ficolin 3)
- CRP (C-reactive protein)
- CXCL9 (C-X-C motif chemokine ligand 9)
- ACTA2 (actin alpha 2, smooth muscle)
- PDCD1 (programmed cell death 1)
- IRAK3 (interleukin 1 receptor associated kinase 3)
- SOCS1 (suppressor of cytokine signaling 1)
- TWIST1 (twist family bHLH transcription factor 1)
- IFNG (interferon gamma)
- ICAM1 (intercellular adhesion molecule 1)
- ZEB2 (zinc finger E-box binding homeobox 2)
- LEP (leptin)
- MAPK1 (mitogen-activated protein kinase 1)
- DEFB4A (defensin beta 4A)
- LGALS9 (galectin 9)
- VCAM1 (vascular cell adhesion molecule 1)
- ADAM17 (ADAM metallopeptidase domain 17)
- SERPING1 (serpin family G member 1)
- PIK3CD (phosphatidylinositol-4,5-bisphosphate 3-kinase catalytic subunit delta)
- HMOX1 (heme oxygenase 1)
- IL27 (interleukin 27)
- GSN (gelsolin)
- MIR155 (microRNA 155)
- IL18 (interleukin 18)
- SNAI1 (snail family transcriptional repressor 1)
- SIRT1 (sirtuin 1)
- HLA-DRB1 (major histocompatibility complex, class II, DR beta 1)
- NFKBIA (NFKB inhibitor alpha)
- LAMP1 (lysosome associated membrane protein 1)
- COL3A1 (collagen type III alpha 1 chain)
- BTK (Bruton tyrosine kinase)
- TLR4 (toll like receptor 4)
- C3 (complement C3)
- BAX (BCL2 associated X, apoptosis regulator)
- CD36 (CD36 molecule (CD36 blood group))
- MASP2 (MBL associated serine protease 2)
- CHI3L1 (chitinase 3 like 1)
- LEPR (leptin receptor)
- NOD2 (nucleotide binding oligomerization domain containing 2)
- ZEB1 (zinc finger E-box binding homeobox 1)
- CXCL8 (C-X-C motif chemokine ligand 8)
- MARCO (macrophage receptor with collagenous structure)
- CRHR2 (corticotropin releasing hormone receptor 2)
- HLA-DQB1 (major histocompatibility complex, class II, DQ beta 1)
- TIRAP (TIR domain containing adaptor protein)
- CCL5 (C-C motif chemokine ligand 5)
- COL1A1 (collagen type I alpha 1 chain)
- PTEN (phosphatase and tensin homolog)
- NTRK2 (neurotrophic receptor tyrosine kinase 2)
- CFH (complement factor H)
- PIK3CG (phosphatidylinositol-4,5-bisphosphate 3-kinase catalytic subunit gamma)
- AQP4 (aquaporin 4)
- IRAK4 (interleukin 1 receptor associated kinase 4)
- CD209 (CD209 molecule)
- CAMP (cathelicidin antimicrobial peptide)
- MAPK3 (mitogen-activated protein kinase 3)
- GC (GC vitamin D binding protein)
- CD14 (CD14 molecule)
- RELA (RELA proto-oncogene, NF-kB subunit)
- MBL2 (mannose binding lectin 2)
- IL6 (interleukin 6)
- TLR9 (toll like receptor 9)
- CRHR1 (corticotropin releasing hormone receptor 1)
- HP (haptoglobin)
- MMP2 (matrix metallopeptidase 2)
- C5 (complement C5)
- INHBA (inhibin subunit beta A)
- TREM1 (triggering receptor expressed on myeloid cells 1)
- MMP9 (matrix metallopeptidase 9)
- CYSLTR1 (cysteinyl leukotriene receptor 1)
- ALOX5 (arachidonate 5-lipoxygenase)
- IL15RA (interleukin 15 receptor subunit alpha)
- GAPDH (glyceraldehyde-3-phosphate dehydrogenase)
- RIPK3 (receptor interacting serine/threonine kinase 3)
- LGALS3 (galectin 3)
- IGF1 (insulin like growth factor 1)
- NOS2 (nitric oxide synthase 2)
- SFTPD (surfactant protein D)
